Disease: primary ciliary dyskinesia 18
Species: Homo sapiens
Database: GenCC gene-disease validity submissions
Identifier: MONDO:0013940

Genes (1):
- DNAAF5 (dynein axonemal assembly factor 5): moderate (autosomal recessive, Ambry Genetics); definitive (autosomal recessive, ClinGen) PMID:23040496 PMID:23715323; strong (autosomal recessive, Labcorp Genetics (formerly Invitae)) PMID:24307375 PMID:25232951; strong (autosomal recessive, G2P) PMID:23040496; 1 more
